# ZNF362 (zinc finger protein 362)

Organism: Homo sapiens
Source: ChEA3 tissue library, ovary
Content: genes co-expressed with the factor in samples of this tissue

Co-expressed genes (300):
AC141586.5, MTCL2, D2HGDH, SAMD14, AHDC1, ECEL1P3, FUT7, PKD1P1, RP11-941H19.2, ASPNAT, RAI1, KMT2B, RP11-108O10.8, VN1R34P, FRMD8P1, TTYH3, UQCRHP4, XKR6, MIB2, RP13-608F4.5, OBSCN, GS1-388B5.5, MRPL57P7, HCFC1, CDC5L,
CSKMT, TPSD1, MEX3A, CRB2, TSC2, IRF2BPL, DVL3, ARHGEF17, RASGRP2, FBN3, TMPRSS13, LDB1, ZNF565, NOTCH1, GZMH, RNF44, RP11-1212A22.1, NCOR2, TBC1D10C, FTH1P26, NOTCH3, PRR12, CTDSP1, ESCO1, IGHV1-67,
VASN, PRKD2, VANGL2, PLXNB1, GIGYF1, SGSH, ZNF687, GLIS2, EHMT1, RAB11B, FAM90A21P, SEMA4C, CICP14, VWF, LRRTM1, ZNF710, PKD1P6, OVOL3, CELSR1, IGLV9-49, CTC1, PACS2, WNK2, TRRAP, WFS1,
FOXK1, CCL21, VEGFB, ZIC1, ZMIZ1, HDAC4, EHMT2, SETD1B, OPRL1, ATP13A1, WDR74, WDR90, RAB40C, RP11-49P4.7, POM121, INTS1, PTPRS, RP11-178C3.8, ISYNA1, SLC45A4, ZNF503, KIAA2013, REPIN1, CSPG4P10, PPP1R13B,
CRAMP1, NOL4L, CASKIN2, WDR24, AGAP1, WDR86, INF2, ZNF618, CTD-2275D10.2, CRTC1, TMEM151A, DAB2IP, ADAMTS10, PLXNB2, UBAP2L, RASSF10, GOLGA2P7, PDCD1, ZNF512B, WASH3P, BRD4, MEGF6, TNRC18, CHTF18, PLXND1,
NHSL3, DNAAF5, IFT140, MAPK9, RBM38, AC007192.4, CLDN5, SCNN1D, PTPN23, FAM171A2, LRPAP1, AL034550.1, CREBBP, CSK, DENND4B, ATN1, NYNRIN, PIGQ, IGF2, UNC5B, FGFRL1, BRD3, LRP3, FAM167B, SDHAP2,
FBXL14, HDAC5, SLC35E2B, RFX1, HBA1, SLC12A7, JUP, CXXC5, ZNF446, RPTOR, SKI, ZNF746, PCNX3, DTX1, MED16, ANKRD13D, CLDN3, CHERP, SOX12, CTBP1, ADGRA2, GAK, CXXC1, CIAO3, AGRN,
AMDHD2, GAS1, EPS8L1, BCL11A, CPNE1, YLPM1, INO80E, ZNF517, MAU2, ZBTB46, CCL19, ERF, VWA1, EPPK1, KDM4B, AC016739.2, PPP1R12C, ZNF703, H4C9, LRP5, NAA60, ZNF324, EP400, VPS51, FOXP4,
TRAPPC12, MED12, RP11-767C4.1, CLIP3, ADGRL1, RP5-877J2.1, UNKL, ZBTB12, WIZ, TCEA2, LLGL1, ULK1, EFEMP2, KCNJ12, TCF7L1, LMTK1, GTPBP6, PASK, NTN3, PALD1, MYO9B, TBC1D16, SHISA5, GRK2, FAAP100,
KCNT1, ARID1A, HID1, RP5-859I17.3, AMIGO3, GAS6, PTOV1, WDR6, RNH1, SNX18P12, LRFN3, STAB1, ADRA2C, NISCH, NEURL4, CHRNG, GRK1, TELO2, EPHB4, PLXNA1, FMNL3, RAD9A, TANC1, MXRA8, H6PD,
HDAC10, SYNGAP1, ARHGAP39, PDGFRB, TBCD, KLHL25, RERE, LAMA5, CTD-2318O12.1, SBF1, DMWD, NPHP4, IL9RP3, BCL9L, CDIPTOSP, SPTBN2, MGAT3, MTRNR2L3, SLC22A23, SETD1A, NCK2, RIPOR3, B4GALNT4, ARVCF, ATP13A2,
RP11-709P2.1, ADRA2A, BTBD2, TAS1R3, GPRC5B, DIPK1B, AC007064.29, CYBC1, IDUA, ZNF786, TMEM129, TMEM8B, RP11-68L18.2, TAF1D, ARMC5, BCL9, FAM27E2, FOXO3B, SNX8, TNFRSF25, SIN3B, FCGR2A, RUSF1, TLE5, MLLT6
